negative regulation of cardiac muscle hypertrophy
Homo sapiens, Harmonizome dataset GO Biological Process Annotations 2023

Any process that decreases the rate, frequency or extent of the enlargement or overgrowth of all or part of the heart due to an increase in size (not length) of individual cardiac muscle fibers, without cell division. (Gene Ontology, GO_0010614)

Link: http://amigo.geneontology.org/amigo/term/GO_0010614
Set type: biological process
Association: gene-biological process associations from curated gene annotations
Measurement: association by literature curation

Genes (13):
FOXO1, LMNA, P2RX4, GLRX3, BMP10, RGS2, SMAD4, GSK3A, PPARG, CAV3, ATP2B4, NOTCH1, MLIP
